microRNA set: CREB1
Species: Gallus gallus
Database: miEAA, miRTarBase mature

microRNAs (1):
- gga-miR-2131-5p
